ZNF395 (zinc finger protein 395)
Homo sapiens, ChEA3 tissue library, muscle

Content: genes co-expressed with the factor in samples of this tissue

Co-expressed genes (300):
RAB20 NDRG1 SLC2A1 EFNA3 DDX41 MXI1 HILPDA VPS37D PFKFB4 DDIT4 BARX1 C8orf58 EPO ISM2 CYP26A1 GRIN3B NYAP1 DLG4 ERO1A POFUT4 SEMA4B KRT19 SEMA3F BBC3 MAPK7
FBXO17 ZNF581 RBPJ RETREG2 SERPINB9 CARHSP1 BNIP3L PLPPR5 PLD2 SLC2A3 AK4 RAB38 EFNA4 ADM SNX33 PLEKHA2 NFATC4 CNOT12 P4HA1 OSBPL5 FGFR1 IER5L FMOD LZTS2 C2orf72
RNF24 SYNDIG1L ENO1 FOXQ1 WDR54 WDR45B INSIG2 ARAP1 CCNG2 CDK19 WASF2 ESPN RSPO1 PRCP UNC119B CLIP3 HDAC7 EPHB4 KDM3A PFKL C19orf67 BNIP3 NELFA CACNB3 CLIP2
PAQR7 VKORC1 ANGPTL4 RCOR2 ADCY8 IFT140 LRIG3 CRTAP ENO2 CCBE1 PHF13 KDSR GAD1 IGF2BP2 YEATS2 NAB2 HS1BP3 PCGF2 EHMT2 TBX4 FOXF1 DENND2A ORAI3 UNC119 PTCH1
FNDC11 RAB3IL1 MCHR1 PGM2 RAB13 FGF11 ZNF516 GPSM1 SSH3 PGK1 COL6A2 HTR1E FZD10 PIANP TSPAN5 ABL1 ZFP36L2 IP6K1 SKI BTBD2 GNL1 MTMR11 MNMIP1 CAMK2N1 PLCD1
RAB34 EMILIN1 NMB LPIN2 BMP4 GRK5 SOX4 TMEM198B CLSTN1 DEPP1 TBX3 TSHZ3 TSPAN4 CNOT8 STAT6 CABIN1 MXD4 SDK1 MGAT1 PLAG1 NCKIPSD S1PR2 NUMBL ROR2 KCTD11
SMARCD2 LSAMP LDHA PSEN1 PIK3IP1 MAN2B1 CPOX EPHB6 NHSL3 PLEKHO2 GPR161 SLC2A10 KLHL36 CCDC102A COLEC12 KDM2B KHNYN JUND CITED2 CDC42EP5 TCF7L1 C1RL EML3 VIM ELK3
UBXN7 GOLPH3 MFAP4 RELA RP11-196G11.1 KDM5B TCF21 MEX3D HSD17B11 MXRA8 TGIF2 PTK7 SLC75A1 FIBIN LAYN RECK TRIP6 EVA1B GRIA1 PRSS53 SLC39A1 ARHGEF18 CCNI RPS6KA2 EPS8L2
MAP3K12 TWIST2 RAB3D MMD CAPN5 IRF2BPL RP11-579D7.8 KXD1 SDC4 POLDIP3 C1R SGCE TNFRSF1A ADAMTS8 PALM MRGPRF FOXA3 RDH10 EFNB1 SERPING1 SDCBP RAB8B FCGRT STX5 SLC35E2B
ATP8B2 CNN2 MMP2 LEMD1 JDP2 RASSF1 DALRD3 BACE1 BHLHE23 GCNT1 NEK6 TCAF2P1 PCDHGB7 NKX6-1 VAT1 LTBP4 TBC1D20 ANKRD33 KCND1 PRELP BASP1 GZMM ZMIZ1 HSD17B14 RP11-61L23.2
NR2F1 TUBB2B RNMT DDX50 FOXP4 ZDHHC9 METRNL CYGB KDELR1 WIPF2 ABR TBC1D5 TLCD3A CD302 PIK3CD MIF ITPKC CEMIP ZNF12 FER1L4 CERK SAP30 RYBP CEP250 CUL7
SVEP1 GREM1 TRERF1 PRSS12 PRKD2 SLC16A3 CD81 TVP23C-CDRT4 ARHGAP45 PGLS DZIP1 FOXF2 BBX QSOX1 SCRN1 TBC1D16 NLGN2 PPM1M TPST1 SPAG4 SHISA5 STK24 DOCK1 CYBRD1 DISP3
